Organism: Homo sapiens
Source: ChEA3 tissue library, upper GI
Content: genes co-expressed with the factor in samples of this tissue

Co-expressed genes (300):
SETP2, BNIP3P33, RP11-408E1.1, FTOP1, TMPOP2, AP000662.9, XCL1, PCDHAC2, RP11-829H16.2, RP1-6P5.2, ALG5, KIT, CH25H, RP11-763B22.11, PTP4A3, AKR1C4, RP11-393N4.2, RPL29P7, SSTR3, HTR1E, BMP5, MTND1P32, BANF2, BTBD18, RP11-409K15.1,
HSPE1P4, PPFIA4, NPR3, AKR1A1, FAM185BP, PCDHB16, GAL3ST4, KIF26B, CTC-435M10.3, RP11-686D22.3, GOLGA8O, RPS6P25, P4HA1, SLC24A3, CYP2T1P, RPS4XP6, DGKI, MARCHF11, H3-3B, RP11-119F7.3, DOK6, PTGS2, RP11-22C11.1, GPM6B, TIFA,
EDN3, PCDHB5, IQGAP2, PLAT, OXR1, ALDH1A2, NRM, PPP1R15A, CSRP2, AC005154.7, MUSTN1, KDM3A, LRRC4B, SLAMF6, ABCB6, SLC30A4, TMSB4X, ZNF117, RP11-548K12.6, TNIP3, DIRC3, MZF1, SPTBN4, NAP1L5, AC008074.1,
TGFB1I1, DPP10, SOX1, NUDT8, H2BC16P, IFI27L1, RAMP1, RFC3, LBHD1, GDNF, CT55, BTAF1, RBM46, AZI2, CAGE1, SIL1, BMAL1, ADCYAP1R1, C1orf56, STXBP4, G0S2, ZNF292, COLEC12, SLC36A3, BTLA,
HSPB1, AC010091.1, BRME1, MFAP2, STRA6, EDNRA, MSH6, ZFHX4, SLC35A5, TMEM167B, TRIM68, FAM117A, RPS3AP12, RFC4, LIME1, ARL6, SLITRK3, SUGT1P1, SEC22A, TPBG, TNNI3K, ADGRB3, CCDC178, KHDRBS2, STAT5A,
HACL1, SPRY1, MPPED2, CIAO2A, TADA1, MOB1B, HS2ST1, PNMA8A, ATP10A, BCHE, PRRT3, THSD7A, HNRNPA1L2, COL19A1, GUSBP4, CYP39A1, TEX15, SART1, ATF7IP2, SMC6, ISL2, ZSCAN22, MACROH2A1, PSD, FBN2,
UBE3D, TCTN3, KRT40, ELOBP2, RP11-677N16.1, NPHP4, NPM1P2, TAAR3P, MTBP, RP11-108B14.4, RAB18, LDLRAD3, KHDC4, BMP8A, IGSF6, FUT2BP, RPS26P21, MAGEA10, TTYH1, YAF2, RPS27P18, AC107982.4, AC108868.3, AC009950.1, PFN1P2,
CENPL, SEPTIN14P12, NACAP8, LRRC53, ZSWIM2, CTD-2290C23.1, HSPE1, DNLZ, MARCHF7, EDC3, CT45A11P, AAAS, ETV1, RPS12P2, C1DP2, VAPA, NLRP5, GUCY1B1, PRKAR1B, DAD1, RPS7P6, HSPA8P19, CD300LD, TES, TET1,
RP4-612B18.1, RBPMS, RPL30P5, CBX1P3, NCOA1, OR10A5, CYCSP52, RGN, CTB-47B11.1, SAAL1, TDRP, RPS3AP22, NUP43, RITA1, SFRP2, RP11-561C5.4, CCL22, DAND5, TCEAL8, LYAR, VPS26BP1, RP5-966M1.6, HTRA3, RTKN2, MYH16,
RSPO3, AC109829.2, EFCAB11, MRPS16, CTPS2, TMEM200A, CXCR2P1, RP11-466H18.1, COL4A3, FAM135A, TAF7L, ORAI1, QPRT, RAN, FOXP1, CCNYL2, DCAF7, AUH, TK1, CAND2, RBM44, PPID, SLC27A6, ZC3HAV1L, FNDC1,
KRT10, SNRPN, RNF150, RP11-587D21.1, ABHD17B, PGRMC1, NOX1, DALRD3, RGS14, AP3S1, CNTFR, MSI2, HMGB1P9, LPXN, NMI, STRADA, MYL10, PAPLN, STPG2, PCDHA11, KIAA1755, SLC15A2, CBLN1, JUNB, ZNF462,
CORIN, B3GAT2, COQ2, CH17-270A2.2, ZNF257, DENND5B, RP11-3B12.4, PCDHB13, TLL1, SPMIP11, DGUOK, DGKE, B3GALNT1P1, ANKRD55, C1QL1, ENO3, MAP2K5, TARBP2, MDFIC, EMP3, RP1-179P9.3, IFT52, GNPDA2, HAUS1, POGLUT1

Transcription factor: ZNF730 (zinc finger protein 730)
